# Breast_Hu06_326genes

Organism: Homo sapiens
Source: GeneSigDB
Tissue: Breast
Study organism: Human
Platform: Agilent_Human1A
Source paper: PMID 16643655, 306GenesList1

Supplemental Figure 1. Complete hierarchical cluster diagram of the 315-sample combined test set analyzed using the Intrinsic/UNC gene set  which was reduced to 306 genes based upon the gene overlap between datasets.  Sorlie et al. sample names begin with the letters BC. Sotiriou et al. sample names begin with Exp  and van't Veer et al. sample names begin with sample

Genes (227):
ABCC3 ACOX2 ADIRF AGAP3 AGO2 AK2 AMFR ARHGDIB ARNT2 ASF1A ATP6AP1 AURKA BAG4 BIRC5 BKGD BLVRA BRCA1 BTF3 CASP1 CASP3 CASP7 CBR4 CCNG2 CD38 CD59
CDC123 CDC6 CDH1 CDH3 CDK1 CDKN2D CDV3 CENPE CENPF CES2 CETN3 CFB CHAF1B CHI3L1 CIRSR CKS1B CKS2 CLDN3 CLGN CRABP1 CSE1L CSK CSRP2 CST6 CTNNA1
CX3CL1 CXCL9 CYC1 DAZAP2 DNAJC12 DNMT1 DUSP4 DUSP6 DYRK4 ECHDC1 ENAH EPHX2 ERBB2 ESR1 EXOSC9 EXT2 FADD FAM120A FAM222B FAM3B FAM3C2P FANCA FBL FEM1B FGF12
FIG4 FOLR1 FOXC1 FUBP1 FUCA1 GART GATA3 GATM GDI2 GLG1 GPSM1 GPSM2 GRB7 GSTK1 GSTM3 GSTP1 GSTT1 H1-0 H2AZ2 H3-3B HDAC2 HIPK2 HOXB6 HTATIP2 ID4
IFI6 IFITM1 IGBP1 IGFBP2 IL13RA1 IMPA2 INPP4B INSM1 IRF9 ISG20 KAT6A KDELR2 KDM5A KIF13B KIT LAMA3 LFNG LRP8 LSM1 LYN MAD2L1 MCM3 MFAP2 MIS18A MMP1
MMP7 MS4A1 MSH3 MUM1 MYB MYO6 N4BP2L2 NDUFA7 NFIB NINJ1 NLRP2 NME2 NMI NRIP1 OSTF1 PARD6A PAXIP1 PCLAF PDCD10 PDCD4 PDCD5 PDHA1 PDIA4 PDXDC1 PEX1
PGM1 PHB2 PHYH PIGT PLOD1 POPDC2 PPFIBP2 PPIF PPOX PPP2R5A PRAME PRAMEF14 PRKCI PRNP PTGER3 PTTG1 PUM3 RAB3A RAB3IP RBBP8 RBM8A RCAN1 RCAN3 RP11-129H15.2 RP11-1A15.2
RP11-30P6.2 RP11-446E9.1 RPA3 RPL11 RRAGA S1PR2 SALL2 SAR1B SDC1 SEM1 SEMA3B SEMA3C SFRP1 SGCD SKP1 SLC39A6 SMAD2 SNRPD1 SOD2 SQOR SREBF1 SRPK1 SSR4 ST6GALNAC2 STARD3NL
STAT1 STK24 TARBP1 TCEAL1 TCF3 TFF3 TFRC TGFBR3 TLR5 TMEM126A TOP2A TOP2B TOPBP1 TRAF4 TRIM24 TSG101 TTLL12 TYMS UBE2Z UCHL1 VPS33A WDR26 WNK1 XBP1 YIF1A
ZBTB4 ZFHX4
